Familial vesicoureteral reflux
Homo sapiens, Orphanet rare diseases and associated genes

Familial vesicoureteral reflux is a rare, non-syndromic urogenital tract malformation characterized by the familial occurrence of retrograde flow of urine from the bladder into the ureter and sometimes the kidneys. Patients may be asymptomatic or may present with recurrent, sometimes febrile, urinary tract infections that, in case of acute pyelonephritis, may lead to serious complications (renal scarring, hypertension, renal failure). Spontaneous resolution of the disorder is possible.

Identifier: ORPHA:289365
Parent terms: is a Non-syndromic urogenital tract malformation of male and female; is a Non-syndromic renal or urinary tract malformation; is a Genetic urogenital tract malformation

Associated genes (3):
- ROBO2 (roundabout guidance receptor 2): disease-causing germline mutation(s), PMID:17357069
- SOX17 (SRY-box transcription factor 17): disease-causing germline mutation(s), PMID:20960469
- TNXB (tenascin XB): disease-causing germline mutation(s), PMID:23620400
